Organism: Schizosaccharomyces pombe
Source: PomBase single-locus phenotype annotations

Genes whose perturbation gives this phenotype (1):
- efm2 (methyltransferase Rrg1): efm2-5'1155-1374 (partial_nucleotide_deletion, Not assayed or wild type, transcript expression level) PMID:11861905

Phenotype: decreased RNA catabolic process during glucose starvation
A cellular process phenotype which the occurrence of an RNA catabolic process is decreased when the cell is subject to glucose starvation.
Identifier: FYPO:0007627
Synonyms: decreased RNA breakdown process during glucose starvation; decreased RNA catabolic process during glucose depletion; decreased RNA catabolic process during glucose deprivation; decreased RNA catabolic process during glucose limitation; decreased RNA catabolism during glucose starvation; decreased RNA degradation during glucose starvation
Parent terms: is a decreased RNA catabolic process
